Relations of Homo sapiens SPRR2A in curated interaction databases, through Pathway Commons

SPRR2A interacts with ABL1 (IntAct/BioGRID) [PMID 18155796]; ADAR (IntAct) [PMID 22810585]; AKT2 (BioGRID) [PMID 21988832]; ARL3 (IntAct/BioGRID) [PMID 27173435]; CCR1 (BioGRID) [PMID 33961781]; CD274 (BioGRID) [PMID 32941674]; CRK (IntAct/BioGRID) [PMID 18155796]; CTTN (IntAct/BioGRID) [PMID 18155796]; DLG4 (IntAct/BioGRID) [PMID 18155796]; EGFR (BioGRID) [PMID 36736316]; ESR1 (IntAct/BioGRID) [PMID 31527615, 33731348]; EVPL (HPRD) [PMID 8999895]; HCK (IntAct/BioGRID) [PMID 18155796]; ITK (IntAct/BioGRID) [PMID 18155796]; PEX13 (BioGRID) [PMID 18155796]; PRMT1 (BioGRID) [PMID 34728620]; PTK6 (BioGRID) [PMID 36736316]; RNF2 (BioGRID) [PMID 24457600]; SRC (IntAct/BioGRID) [PMID 18155796]; WRAP73 (IntAct) [PMID 17353931]; YES1 (IntAct/BioGRID) [PMID 18155796].